Organism: Rattus norvegicus
Source: Rat Genome Database, Mammalian Phenotype annotations

Genes whose perturbation gives this phenotype (3):
- Clcn6 (Cl-/H+ antiporter 6): PMID:24006081
- Dmd (dystrophin): PMID:25310701
- Nppc (natriuretic peptide C): PMID:29566041

Phenotype: decreased heart weight
less than average weight of the heart compared to controls
Identifier: MP:0002834
Synonyms: reduced heart weight
Parent terms: is a small heart; is a abnormal heart weight
